Organism: Homo sapiens
Source: KEA3, GTEx.coexp library
Content: genes co-expressed with the kinase across GTEx samples

Co-expressed genes (300):
ABCA10, ABCA2, ABCA8, ACER3, ADAMTS14, ADD3, AFAP1L2, AHNAK, AHR, AKAP19, ANGPTL7, ANKRD13B, ANKRD65, APOD, ARHGAP19, ARHGAP39, ARHGEF10, ARHGEF37, ARL8A, ASPA, B4GALNT4, BBS2, BEST1, BICD1, BIRC7,
BMP8B, C12orf76, C1QL1, CADM4, CAHM, CASKIN2, CD99L2, CDH19, CDH7, CEP97, CHADL, CHL1, CHL1-AS1, CHL1-AS2, CLCN2, CLDN19, CLDN20, CMTM5, CNP, CNTF, COL28A1, COL6A4P1, COL9A3, CUEDC2, CYB5R2,
CYP2U1, DCLK3, DDHD2, DHH, DISC1, DLEU7, DOCK5, DRP2, EBF2, EGFL8, EGR2, EHBP1, ELMO1, EMILIN3, ENDOD1, ENPP6, ENTPD2, EPB41L2, ERBB3, EXOSC10, EXTL1, FA2H, FAM178B, FGD5-AS1, FGF1,
FGF4, FGFBP2, FIGN, FLNB, FMN2, FMNL2, FMNL3, FOXD2, FOXD3, FOXD3-AS1, FOXE3, FRMD8, FUT8, GAB1, GAL3ST1, GALC, GALNT17, GAS2L3, GAS7, GFRA3, GJC3, GLDN, GLI1, GMFB, GNRH1,
GPM6B, GPR137B, GPR173, GRIK3, GSN-AS1, HCN1, HERC2P9, HSPA12A, IGFBP6, IGIP, IGSF11, IL17B, IL1RAPL1, IL34, IL9, INF2, INSC, ITGA6, ITGB4, ITGB8, ITPRID2, JAKMIP2, KANK4, KCNK12, KCNMB4,
KCNQ1OT1, KIAA1755, KIF13B, KIF19, L1CAM, LCTL, LGI2, LGI4, LHPP, LINC00639, LINC01028, LINC01310, LINC01608, LINC02473, LINC02529, LINC02567, LMBRD1, LMCD1-AS1, LMO7DN, LMO7DN-IT1, LRRC4C, LRRC8B, LRRTM4, MAN2A2, MAP3K11,
MAPK8IP1, MATN3, MBP, MEGF9, MGAT3, MIA, MICALL2, MIR4500HG, MIR657, MPRIP, MPZ, MRPS31P5, MVB12B, MYCN, NCAM2, NCMAP, NDRG1, NEK1, NFASC, NGFR, NIM1K, NKAIN2, NLGN3, NRBP2, NRIP2,
NRXN1, OR2AT4, OR6B2, OR6B3, PACS2, PAPLN, PCBP4, PDZD2, PEX5L, PHLDA3, PHLDB1, PLAG1, PLEC, PLEKHA4, PLLP, PLXNB3, PMP2, PMP22, POLR2F, POU3F2, PPP1R9A, PRELID3A, PRICKLE1, PRIMA1, PRKCA,
PRMT2, PRRG3, PRX, PSMG3-AS1, PSRC1, PTCH1, PTPDC1, PTPRS, PTPRU, QKI, QTMAN, RAP1GDS1, RASGEF1A, RASGEF1C, RBM11, RFTN2, RGL1, RHBDF1, RNF103, RNF13, RNF130, RTKN, S100B, SAMHD1, SAP30BP,
SBF1P1, SBSPON, SCN7A, SCRN1, SEC14L5, SECISBP2L, SEMA3B, SEMA4C, SEMA5A, SEMA6D, SERPINB9, SESN3, SFRP5, SFSWAP, SH3PXD2A, SH3TC2, SH3TC2-DT, SHC4, SHH, SLC16A8, SLC24A4, SLC25A48, SLC2A1, SLC35F1, SLITRK2,
SLITRK5, SMCO3, SNX24, SORCS1, SORCS2, SOX10, SOX8, SPAG9, SPTBN1, SPTBN5, ST6GALNAC2, STARD13, STOX2, SVIP, SYT10, TAB1, TAFA5, TBC1D9B, TBCB, TERF1, THSD7A, TJP1, TLDC2, TMC7, TMEM132B,
TMEM215, TMOD2, TMPRSS5, TNRC6C, TNS3, TRPV1, TSC22D4, TSPAN15, TTYH2, TUBA1A, UGT8, USP46, USP53, VIT, VWA1, WDR86, WNT6, XKR4, ZBTB37, ZCCHC24, ZDHHC8, ZEB2, ZMAT1, ZNF536, ZNF708

Kinase: AATK (lemur tail kinase 1)
